Compounds and their targets, DrugCentral
Organism: Influenza A virus (strain A/Ann Arbor/6/1960 H2N2)

rimantadine: Matrix protein 2 (M; ion channel)
